Organism: Homo sapiens
Source: Harmonizome dataset GeneSigDB Published Gene Signatures
Set type: PubMedID
Association: gene-PubMedID associations by PubMedID of publication reporting gene signature
Measurement: association by data aggregation

Genes (38):
- BACE1 (beta-secretase 1)
- ANGPT1 (angiopoietin 1)
- S1PR1 (sphingosine-1-phosphate receptor 1)
- MCPH1 (microcephalin 1)
- CST1 (cystatin SN)
- TIMP2 (TIMP metallopeptidase inhibitor 2)
- BBS12 (Bardet-Biedl syndrome 12)
- SNTB1 (syntrophin beta 1)
- SLC38A2 (solute carrier family 38 member 2)
- CALD1 (caldesmon 1)
- ABCB1 (ATP binding cassette subfamily B member 1)
- GJA5 (gap junction protein alpha 5)
- EMP1 (epithelial membrane protein 1)
- CRYBG2 (crystallin beta-gamma domain containing 2)
- CMPK1 (cytidine/uridine monophosphate kinase 1)
- CYP27A1 (cytochrome P450 family 27 subfamily A member 1)
- STMN2 (stathmin 2)
- TYMP (thymidine phosphorylase)
- BMP7 (bone morphogenetic protein 7)
- TXNDC17 (thioredoxin domain containing 17)
- NSUN4 (NOP2/Sun RNA methyltransferase 4)
- FOXJ1 (forkhead box J1)
- CASP1 (caspase 1)
- FMO2 (flavin containing dimethylaniline monoxygenase 2)
- ADD2 (adducin 2)
- HS3ST1 (heparan sulfate-glucosamine 3-sulfotransferase 1)
- ADAMTS1 (ADAM metallopeptidase with thrombospondin type 1 motif 1)
- NREP (neuronal regeneration related protein)
- BCAT1 (branched chain amino acid transaminase 1)
- PSG5 (pregnancy specific beta-1-glycoprotein 5)
- FAT4 (FAT atypical cadherin 4)
- BMP2 (bone morphogenetic protein 2)
- PTPRH (protein tyrosine phosphatase receptor type H)
- LIMA1 (LIM domain and actin binding 1)
- CISH (cytokine inducible SH2 containing protein)
- P2RY6 (pyrimidinergic receptor P2Y6)
- AP4E1 (adaptor related protein complex 4 subunit epsilon 1)
- TCF21 (transcription factor 21)

Gene set: 16044152-SuppTable2
Study: PMID:16044152
Link: http://genesigdb.org/genesigdb/signaturedetail.jsp?signatureId=16044152-SuppTable2
